Organism: Homo sapiens
Source: Harmonizome dataset GO Biological Process Annotations
Set type: biological process
Association: gene-biological process associations from curated gene annotations
Measurement: association by literature curation

Genes (10):
BMP4 BMP5 BMP6 CDK6 INSM1 NKX2-2 PDPK1 SIDT2 SMO WNT5A

Set: type b pancreatic cell development
The process whose specific outcome is the progression of a type B pancreatic cell over time, from its formation to the mature structure. A type B pancreatic cell is a cell located towards center of the islets of Langerhans that secretes insulin. (Gene Ontology, GO_0003323)
Link: http://amigo.geneontology.org/amigo/term/GO:0003323
